Organism: Homo sapiens
Source: miEAA, miRTarBase mature

microRNAs (15):
hsa-miR-1277-5p hsa-miR-155-5p hsa-miR-16-5p hsa-miR-186-5p hsa-miR-192-5p hsa-miR-1976 hsa-miR-2116-5p hsa-miR-215-5p hsa-miR-22-5p hsa-miR-3133 hsa-miR-4255 hsa-miR-4523 hsa-miR-4677-5p hsa-miR-615-3p hsa-miR-6513-3p

microRNA set: KIF14
